Disease: carotid artery thrombosis
Species: Xenopus laevis
Database: Alliance of Genome Resources disease annotations
Description: Blood clot formation in any part of the CAROTID ARTERIES. This may produce CAROTID STENOSIS or occlusion of the vessel, leading to TRANSIENT ISCHEMIC ATTACK; CEREBRAL INFARCTION; or AMAUROSIS FUGAX.
Identifier: DOID:3410
Synonyms: carotid artery thromboses; Carotid Thrombosis; Common Carotid Artery Thrombosis; External Carotid Artery Thrombosis; internal carotid artery thrombosis
Parent terms: is a carotid artery disease; is a intracranial thrombosis
Evidence codes: IEA electronic annotation

Associated genes (2):
- f3.L (coagulation factor III (thromboplastin, tissue factor) L homeolog): marker via orthology, IEA based on F3 (Hsa)
- f3.S (coagulation factor III (thromboplastin, tissue factor) S homeolog): marker via orthology, IEA based on F3 (Hsa)
